ZFPM1 (zinc finger protein, FOG family member 1)
Homo sapiens, ChEA3 tissue library, circulatory

Content: genes co-expressed with the factor in samples of this tissue

Co-expressed genes (300):
ZNF865, ZNF628, ZNF837, KLF16, UBALD1, PRR7, ABHD16B, PRICKLE3, ZNF580, R3HDM4, MAP7D1, SCAF1, CFAP410, VPS9D1, TPRN, CBARP, ZNF777, KCTD13, ATP6V0C, MAP3K10, MED25, ABHD8, BORCS8-MEF2B, MAPK7, HSD17B1,
FAAP20, SCAMP4, ZNF787, GLI4, EPN1, C19orf47, CUEDC1, ZBTB48, ATP5F1D, ZNF707, ARHGAP39, KLHL26, ATG4B, TMUB1, ZNF653, ZNHIT2, FAM110A, GDF1, EHD1, RFNG, TBC1D17, SIRT6, CCDC183, SSH3, TMEM86B,
RHBDD3, CCDC9, FRS3, SLC45A1, RHBDL1, RHOT2, FLYWCH1, ARFGAP1, HGS, EMC6, CCDC106, BAIAP2, COL11A2, DNAJC30, CCDC137, NDOR1, ZFP41, TBC1D25, RBM42, PLEKHH3, CFAP184, TESK1, OTUD5, SNORC, ASIC3,
CSNK1D, NSMF, ZNF316, RNF126, GPR137, UCN, KLHL17, PPP1R12C, ASPSCR1, SELENOO, CLDN15, LMF2, SLC66A1, MED15, AP5Z1, TMEM259, ZNF517, ZNF213, SRC, C1QTNF12, PPP6R1, MRPL4, SGTA, ZNF446, YDJC,
TICAM1, RING1, FAM53A, CYSRT1, DOHH, PUSL1, LIME1, FIZ1, C17orf100, ZNF598, CTU1, CACNB1, BCL3, RNF208, ZFTRAF1, MOSPD3, ZNF579, SNAPC4, MGRN1, SYNGR1, AC112497.1, MIER2, KPTN, TMEM175, ADAT3,
TUBG2, ZC3H3, ZBTB45, THAP7, ZNF668, MAP1LC3A, SPPL2B, GRINA, IRF2BP1, MAP2K7, RP4-669L17.8, LRFN4, SLC10A3, SOX15, ZNF408, RP4-583P15.15, PLCD3, SLC38A12, CAMTA2, GAMT, NLGN2, MYPOP, TAB1, VPS37D, WIZ,
PIP5KL1, IQCE, PORCN, NAA80, SLC4A2, MCAT, APC2, LCAT, DUSP8P5, INAFM1, CC2D1A, EVI5L, NCOR2, ARMC7, FHIP2B, NCKIPSD, ASB6, SIRT7, PEX14, NDUFS8, C11orf68, PIGZ, ASMTL, FASTK, GSK3A,
RAB24, ATP13A1, CARD9, FBXL8, RAI1, GFER, SNAPC2, MRTFA, ASCC2, CCDC85B, NPHP4, SHB, TRABD, GLIS2, GNB2, HM13, SHARPIN, INPP5J, HAGHL, CTXN1, ROGDI, PHF1, ZNF575, TRADD, SDHAF1,
SUPT5H, SDF4, DAGLA, ZNF319, MARK4, PRCC, LPAR2, ZGLP1, PEX11G, TRIP6, RELA, SETD1A, RAPGEFL1, FLYWCH2, SLC9A5, NAT14, RHBDD2, ZNF768, KAT2A, LRRC14, C1orf159, UBE2J2, REEP6, SP2, MLST8,
SIX5, CPTP, PRKRIP1, ZNF574, PPP1R16A, ZNF692, PAK4, WDR24, CLPTM1, RP11-274B21.4, NOC4L, TEPSIN, USP20, NRSN2, MFSD12, TFE3, SH2B2, ZNF687, GET4, RELL2, BAD, B3GALT6, ENKD1, ZMIZ2, TPGS1,
ESS2, ZYX, STUB1, LRRC73, PCBP4, TMEM256-PLSCR3, TMPRSS6, NAA60, CCDC102A, SPHK2, ELFN2, SH3GL1P3, TSSK6, BBLN, CEP170B, MAP2K2, DECR2, C6orf136, NTN5, CNOT3, CLASRP, ZSWIM9, SCNN1D, NR2F6, PPM1J,
PPP1R37, PPP1R13L, SLC25A22, OCEL1, TRIP10, SLX9, TRIM11, MEF2B, SLC39A3, LMTK3, MED16, URAHP, PLEKHM2, ACAP3, CIZ1, POLR2E, SNRNP70, CCDC124, CSNK1G2, OGFR, DNASE1L2, SLC52A2, CRTC2, ANTKMT, KLC2
